Curated Gene Ontology annotations of one organism
Evidence codes: EXP inferred from experiment; IDA direct assay; IPI physical interaction; ISS sequence or structural similarity

UDP-glucosyltransferase activity (molecular function, GO:0035251)
- gtf3 (Glucosyltransferase 3): enables, IDA PMID:20164186

glycosyltransferase activity (molecular function, GO:0016757)
- gtfA (UDP-N-acetylglucosamine--peptide N-acetylglucosaminyltransferase GtfA subunit): enables, IDA PMID:20971868; enables, IDA PMID:21862581

protein binding (molecular function, GO:0005515)
- gtfB (UDP-N-acetylglucosamine--peptide N-acetylglucosaminyltransferase stabilizing protein GtfB): enables, IPI with UniProtKB:A1C3L9 PMID:18083807
- gap1 (Gap1): enables, IPI with UniProtKB:Q7WUF6 PMID:21965576
- secA2 (Protein translocase subunit SecA): enables, IPI with UniProtKB:A1C3L5 PMID:21965576; enables, IPI with UniProtKB:A1C3L7 PMID:21965576; enables, IPI with UniProtKB:Q7WWK0 PMID:21965576
- A1C3L7 (Gap3): enables, IPI with UniProtKB:Q7WUF6 PMID:21965576; enables, IPI with UniProtKB:Q7WWK0 PMID:21965576
- gtfA: enables, IPI with UniProtKB:A1C3M0 PMID:18083807

superoxide dismutase activity (molecular function, GO:0004784)
- sodA (Superoxide dismutase [Mn/Fe]): enables, ISS

cytoplasm (cellular component, GO:0005737)
- gtfA: located in, EXP PMID:21862581

plasma membrane (cellular component, GO:0005886)
- gtfA: located in, EXP PMID:21862581

protein N-acetylglucosaminyltransferase complex (cellular component, GO:0017122)
- gtfB: part of, IDA PMID:20971868
- gtfA: part of, IDA PMID:20971868

regulation of protein stability (biological process, GO:0031647)
- gtfB: involved in, IDA PMID:21862581

Organism: Streptococcus parasanguinis
